microRNA set: MRPS2
Species: Homo sapiens
Database: miEAA, miRTarBase mature

microRNAs (7):
hsa-let-7a-5p hsa-let-7e-5p hsa-miR-16-5p hsa-miR-218-5p hsa-miR-26b-5p hsa-miR-744-5p hsa-miR-98-5p
